Solute carrier family 23 member 2 (SLC23A2)
Therapeutic Target Database, successful target

Gene: SLC23A2
Synonyms: hSVCT2; Yolksac permease-like molecule 2; YSPL2; SVCT2; SLC23A2; Nucleobase transporter-like 1 protein; Na(+)/L-ascorbic acid transporter 2; NBTL1; KIAA0238
Class: Nucleobase ascorbate transporter
Function: Sodium/ascorbate cotransporter. Mediates electrogenic uptake of vitamin C, with a stoichiometry of 2 Na(+) for each ascorbate.

Drugs by highest clinical status
Approved: Ursodeoxycholic acid (activator); Vitamin C (modulator)
